# PMC5737877-leu2017275x3.docx-0-BATF3 BATF3

Organism: Homo sapiens
Source: Enrichr library Rummagene transcription factors
Set type: gene sets mined from supplementary tables of open-access papers
Resource: https://rummagene.com/

Genes (33):
- ATF3 (activating transcription factor 3)
- STAT5B (signal transducer and activator of transcription 5B)
- APOBEC3B (apolipoprotein B mRNA editing enzyme catalytic subunit 3B)
- S1PR2 (sphingosine-1-phosphate receptor 2)
- SMAD4 (SMAD family member 4)
- S1PR5 (sphingosine-1-phosphate receptor 5)
- APOBEC3D (apolipoprotein B mRNA editing enzyme catalytic subunit 3D)
- TNF (tumor necrosis factor)
- PRDM1 (PR/SET domain 1)
- PTPRC (protein tyrosine phosphatase receptor type C)
- S1PR3 (sphingosine-1-phosphate receptor 3)
- BACH2 (BACH transcriptional regulator 2)
- BLNK (B cell linker)
- TLR7 (toll like receptor 7)
- PTEN (phosphatase and tensin homolog)
- FOS (Fos proto-oncogene, AP-1 transcription factor subunit)
- CXCL16 (C-X-C motif chemokine ligand 16)
- APOBEC3G (apolipoprotein B mRNA editing enzyme catalytic subunit 3G)
- S1PR1 (sphingosine-1-phosphate receptor 1)
- APOBEC3F (apolipoprotein B mRNA editing enzyme catalytic subunit 3F)
- EGR2 (early growth response 2)
- S1PR4 (sphingosine-1-phosphate receptor 4)
- SPHK1 (sphingosine kinase 1)
- BCL6 (BCL6 transcription repressor)
- CASP7 (caspase 7)
- JUN (Jun proto-oncogene, AP-1 transcription factor subunit)
- RGS16 (regulator of G protein signaling 16)
- SGPP1 (sphingosine-1-phosphate phosphatase 1)
- RGS1 (regulator of G protein signaling 1)
- APOBEC3H (apolipoprotein B mRNA editing enzyme catalytic subunit 3H)
- EGR1 (early growth response 1)
- CASP14 (caspase 14)
- CXCL10 (C-X-C motif chemokine ligand 10)

Study: PMC5737877
